SLTM (Homo sapiens): relations recorded in curated interaction databases

SLTM interacts with AATF (BioGRID) [PMID 31363146]; AGR2 (BioGRID) [PMID 30575818]; AIM2 (IntAct/BioGRID) [PMID 25665578]; ANAPC15 (BioGRID) [PMID 33961781]; ANKRD50 (BioGRID) [PMID 33961781]; ANLN (BioGRID) [PMID 31586073]; APOBEC3D (IntAct/BioGRID) [PMID 28514442, 33961781]; ARL13B (BioGRID) [PMID 33961781]; ATF1 (BioGRID) [PMID 29884807]; ATG16L1 (BioGRID) [PMID 30196744]; BIRC3 (BioGRID) [PMID 30948266]; BMI1 (BioGRID) [PMID 24457600]; BRD4 (BioGRID) [PMID 32416067]; BTNL9 (BioGRID) [PMID 33961781]; C2orf73 (BioGRID) [PMID 33961781]; CALM1 (BioGRID) [PMID 15840729]; CALM2 (BioGRID) [PMID 15840729]; CALM3 (BioGRID) [PMID 15840729]; CCDC65 (IntAct/BioGRID) [PMID 30021884]; CCDC70 (BioGRID) [PMID 33961781]; CCNT1 (IntAct/BioGRID) [PMID 24981860]; CDK9 (BioGRID) [PMID 26209609]; CEP19 (IntAct/BioGRID) [PMID 26638075, 33961781]; CFAP141 (BioGRID) [PMID 33961781]; CHCHD4 (BioGRID) [PMID 33961781].
SLTM interacts with CHMP4C (BioGRID) [PMID 31586073]; CLK3 (BioGRID) [PMID 33961781]; COPA (BioGRID) [PMID 35831314]; CPSF6 (BioGRID) [PMID 35271311]; CTBP1 (IntAct) [PMID 31041561]; CUL9 (BioGRID) [PMID 31343991]; CYLC1 (IntAct/BioGRID) [PMID 30021884]; DCPS (BioGRID) [PMID 29478914]; DDX21 (BioGRID) [PMID 35271311]; DDX23 (BioGRID) [PMID 34079125]; DHX40 (BioGRID) [PMID 34079125]; DHX8 (BioGRID) [PMID 34079125]; DMAP1 (BioGRID) [PMID 35831314]; DNAJC19 (BioGRID) [PMID 22939629]; DOT1L (BioGRID) [PMID 35850772]; DPM2 (BioGRID) [PMID 33961781]; E2F4 (BioGRID) [PMID 35253629]; EED (BioGRID) [PMID 24457600]; EP300 (BioGRID) [PMID 33742100]; ERLEC1 (BioGRID) [PMID 33961781]; ESR2 (BioGRID) [PMID 29509190]; EXOSC4 (BioGRID) [PMID 33961781]; EZH1 (BioGRID) [PMID 33961781]; EZH2 (BioGRID) [PMID 27634302, 36517590]; FANCC (BioGRID) [PMID 33961781].
SLTM interacts with FANCD2 (BioGRID) [PMID 31180492]; FDCSP (BioGRID) [PMID 33961781]; FGFBP1 (BioGRID) [PMID 33961781]; FGL1 (IntAct/BioGRID) [PMID 26186194, 28514442, 33961781]; FUS (BioGRID) [PMID 29884807]; GAGE5 (BioGRID) [PMID 33961781]; GATA4 (BioGRID) [PMID 35182466]; GGPS1 (IntAct/BioGRID) [PMID 26186194, 28514442]; GHITM (IntAct/BioGRID) [PMID 28514442]; GTF2H2 (IntAct) [PMID 31585087]; H4C1 (BioGRID) [PMID 30804502]; H4C11 (BioGRID) [PMID 30804502]; H4C12 (BioGRID) [PMID 30804502]; H4C13 (BioGRID) [PMID 30804502]; H4C14 (BioGRID) [PMID 30804502]; H4C15 (BioGRID) [PMID 30804502]; H4C16 (BioGRID) [PMID 30804502]; H4C2 (BioGRID) [PMID 30804502]; H4C3 (BioGRID) [PMID 30804502]; H4C4 (BioGRID) [PMID 30804502]; H4C5 (BioGRID) [PMID 30804502]; H4C6 (BioGRID) [PMID 30804502]; H4C8 (BioGRID) [PMID 30804502]; H4C9 (BioGRID) [PMID 30804502]; HMGB1 (IntAct/BioGRID) [PMID 29721183].
SLTM interacts with HNRNPA1 (BioGRID) [PMID 34079125]; HSPA8 (BioGRID) [PMID 32687490]; HSPD1 (IntAct) [PMID 31585087]; ID2 (IntAct/BioGRID) [PMID 28514442]; IFI16 (IntAct/BioGRID) [PMID 25665578]; IFI27L1 (BioGRID) [PMID 33961781]; IFI6 (BioGRID) [PMID 33961781]; IFNA1 (IntAct) [PMID 31585087]; IFNA13 (IntAct) [PMID 31585087]; IFNA14 (BioGRID) [PMID 33961781]; IKZF5 (IntAct/BioGRID) [PMID 28514442, 33961781]; JAKMIP2 (IntAct/BioGRID) [PMID 30021884]; KAT5 (BioGRID) [PMID 33961781]; KNOP1 (BioGRID) [PMID 24981860]; LATS1 (BioGRID) [PMID 35941108]; LIG3 (IntAct) [PMID 31585087]; LINC02910 (BioGRID) [PMID 33961781]; LMNB1 (BioGRID) [PMID 35271311]; LRPAP1 (BioGRID) [PMID 24981860]; LTBR (IntAct/BioGRID) [PMID 26186194, 28514442]; MALL (BioGRID) [PMID 33961781]; MAP4 (BioGRID) [PMID 35271311]; MAPKAPK2 (BioGRID) [PMID 33961781]; MATR3 (IntAct/BioGRID) [PMID 26496610]; MBL2 (IntAct/BioGRID) [PMID 30021884].
SLTM interacts with MCC (IntAct/BioGRID) [PMID 32296183]; MED20 (IntAct/BioGRID) [PMID 25281560]; MEN1 (BioGRID) [PMID 35850772]; MIRLET7D (BioGRID) [PMID 28431233]; MRPS33 (BioGRID) [PMID 35831314]; MYC (BioGRID) [PMID 29467282, 35013218, 36424410]; MYCN (BioGRID) [PMID 35013218]; NBEAL2 (IntAct) [PMID 29187380]; NELL1 (IntAct) [PMID 21723284]; OBSL1 (BioGRID) [PMID 24711643]; PABPC5 (BioGRID) [PMID 33961781]; PEA15 (BioGRID) [PMID 33961781]; PIK3CA (IntAct) [PMID 34591642]; PIP4K2A (BioGRID) [PMID 24981860]; PLEC (BioGRID) [PMID 22939629]; PLEKHA4 (BioGRID) [PMID 31091453]; PML (BioGRID) [PMID 34795231]; POLR2B (BioGRID) [PMID 35831314]; PPM1J (IntAct/BioGRID) [PMID 27880917]; PRC1 (BioGRID) [PMID 31586073]; PRKACA (IntAct/BioGRID) [PMID 30021884]; PRPF38B (BioGRID) [PMID 24981860]; PSENEN (BioGRID) [PMID 33961781]; PTP4A3 (BioGRID) [PMID 33961781]; PTTG1IP (BioGRID) [PMID 35831314].
SLTM interacts with RBM4B (BioGRID) [PMID 33961781]; REV3L (IntAct/BioGRID) [PMID 30021884]; RIGI (BioGRID) [PMID 32513696]; RPL27 (BioGRID) [PMID 35831314]; RPS6 (BioGRID) [PMID 33961781]; RRP1B (IntAct) [PMID 20926688]; SAA1 (BioGRID) [PMID 33961781]; SCRIB (BioGRID) [PMID 33961781]; SDHAP2 (BioGRID) [PMID 33961781]; SENP3 (BioGRID) [PMID 33961781]; SFPQ (BioGRID) [PMID 22939629]; SIRT7 (BioGRID) [PMID 22586326]; SKA3 (BioGRID) [PMID 33106477]; SMC1B (IntAct/BioGRID) [PMID 30021884]; SNRNP70 (IntAct/BioGRID) [PMID 28514442, 29802200]; SNRPA (BioGRID) [PMID 35271311]; SOX2 (BioGRID) [PMID 21280222]; SPCS1 (BioGRID) [PMID 33961781]; SRPK2 (BioGRID) [PMID 26167880]; SSRP1 (BioGRID) [PMID 35271311]; SUZ12 (BioGRID) [PMID 24457600, 27634302]; TACO1 (BioGRID) [PMID 24981860]; TAF15 (BioGRID) [PMID 29884807]; TAX1BP1 (BioGRID) [PMID 33545068]; TERF2 (BioGRID) [PMID 20811636].
SLTM interacts with TIPARP (BioGRID) [PMID 35439318]; TMEM14B (BioGRID) [PMID 33961781]; TMSB4Y (BioGRID) [PMID 33961781]; TOP1 (BioGRID) [PMID 35271311]; TPX2 (BioGRID) [PMID 33961781]; TRIM67 (BioGRID) [PMID 36215168]; UQCR11 (BioGRID) [PMID 33961781]; USP53 (BioGRID) [PMID 35654790]; ZC3H18 (IntAct/BioGRID) [PMID 28514442, 29298432]; ZC3HAV1 (BioGRID) [PMID 22939629]; ZNF263 (BioGRID) [PMID 32051553]; ZNF677 (BioGRID) [PMID 33961781]; ZNRD2 (IntAct/BioGRID) [PMID 28514442]; ZRANB1 (BioGRID) [PMID 35944360].